Organism: Saccharomyces cerevisiae S288C
Source: Gene Ontology annotations
Aspect: molecular function
Evidence codes: IBA biological aspect of ancestor; IEA electronic annotation; IGI genetic interaction; IMP mutant phenotype

Genes annotated directly (3):
- THI7 (thiamine transporter THI7): enables, IGI with NRT1 PMID:24778186; IGI with THI72 PMID:24778186; IBA; IEA
- THI72 (thiamine transporter): enables, IGI with THI7 PMID:24778186; IGI with NRT1 PMID:24778186; IBA; IEA
- NRT1 (nicotinamide riboside transporter): enables, IMP PMID:24778186; IBA; IEA

GO term: 5-amino-1-ribofuranosylimidazole-4-carboxamide transmembrane transporter activity
Enables the transfer of 5-amino-1-ribofuranosylimidazole-4-carboxamide from one side of a membrane to the other.
Identifier: GO:1903089
Synonyms: acadesine transporter activity
Parent terms: is a azole transmembrane transporter activity; is a carbohydrate derivative transmembrane transporter activity
